Organism: Rattus norvegicus
Source: Rat Genome Database disease ontology annotations
Further genes annotated only to more specific terms: 601
Evidence codes: ISO sequence orthology

Genes annotated directly (27):
- Tnf (tumor necrosis factor): ISO PMID:14633438
- F11 (coagulation factor XI): ISO from ClinVar PMID:15026311
- Taok1 (TAO kinase 1): ISO from ClinVar PMID:25741868
- Cacna1d (calcium voltage-gated channel subunit alpha1 D): ISO from ClinVar PMID:25741868
- Il13 (interleukin 13): ISO PMID:14633438
- RT1-M3-1 (RT1 class Ib, locus M3, gene 1): ISO PMID:19775370
- Naa30 (N(alpha)-acetyltransferase 30, NatC catalytic subunit): ISO from ClinVar
- Rpgr (retinitis pigmentosa GTPase regulator): ISO from CTD PMID:12920075
- Vdr (vitamin D receptor): susceptibility, ISO PMID:30132432
- Bdnf (brain-derived neurotrophic factor): ISO PMID:17317133
- Irf1 (interferon regulatory factor 1): ISO PMID:10497103
- Mx1 (MX dynamin like GTPase 1): ISO PMID:25542463
- Son (SON DNA and RNA binding protein): ISO from ClinVar PMID:25741868
- Cxcr3 (C-X-C motif chemokine receptor 3): ISO PMID:19039768
- Lepr (leptin receptor): ISO from CTD PMID:17229951
- Il16 (interleukin 16): ISO PMID:14633438
- Mbl2 (mannose binding lectin 2): ISO PMID:19767106 | susceptibility, ISO PMID:15249448; ISO PMID:19169708; ISO PMID:28403045
- Col2a1 (collagen type II alpha 1 chain): ISO from ClinVar PMID:20179744
- Cftr (CF transmembrane conductance regulator): ISO from ClinVar PMID:1695717
- Tango2 (transport and golgi organization 2 homolog): ISO from ClinVar PMID:25741868
- Il4 (interleukin 4): ISO PMID:20573437
- Irf3 (interferon regulatory factor 3): ISO PMID:17027894
- Oca2 (OCA2 melanosomal transmembrane protein): ISO from ClinVar PMID:23010199
- Il6r (interleukin 6 receptor): ISO PMID:20951753
- Fbln5 (fibulin 5): ISO from CTD PMID:12189163
- Lrba (LPS responsive beige-like anchor protein): ISO from ClinVar PMID:25741868
- Ikbkb (inhibitor of nuclear factor kappa B kinase subunit beta): ISO from ClinVar PMID:25741868

Disease: Respiratory Tract Infections
Invasion of the host RESPIRATORY SYSTEM by microorganisms, usually leading to pathological processes or diseases.
Identifier: DOID:9008680
Synonyms: Respiratory Infections; Respiratory Tract Infection; Upper Respiratory Infection; Upper Respiratory Infections; Upper Respiratory Tract Infections
Parent terms: is a respiratory system disease
Child terms with annotated genes: sinusitis (80); primary ciliary dyskinesia 55 (2); recurrent respiratory papillomatosis (8); X-linked retinitis pigmentosa and sinorespiratory infections (2); pleurisy (36); legionellosis (15); common cold (19); pleural tuberculosis (12); pertussis (1); rhinoscleroma (2); respiratory syncytial virus infectious disease (65); pharyngitis (3); severe acute respiratory syndrome (88); pulmonary tuberculosis (106); pleural empyema (3); rhinitis (217); pneumonia (289); bronchitis (109); Human Influenza (111); Parasitic Lung Diseases (2); RESPIRATORY INFECTIONS, RECURRENT, AND FAILURE TO THRIVE WITH OR WITHOUT DIARRHEA (1); Fungal Lung Diseases (62); Bacterial Lung Diseases (164)
